Organism: Homo sapiens
Source: Harmonizome dataset DEPOD Substrates of Phosphatases
Set type: phosphatase
Association: substrate-phosphatase associations from curation of literature and protein informatics databases
Measurement: association by data aggregation

Genes (35):
RB1 RYR1 CDC25C EIF2S1 GAD2 BAD CAD CASP2 PTK2 AHCYL1 STK4 AKT1 PRKCA AXIN1 NCOR1 GAD1 NOS3 PRKCD CEP250 PRKD1 CAMK2G PTPN7 POLD3 TP53 MBP
CAMK2A RAF1 MAPT TNNI3 IKZF1 H2AX STK3 SMO AURKA TNNT2

Gene list: PPP1CB
protein phosphatase 1, catalytic subunit, beta isozyme. The protein encoded by this gene is one of the three catalytic subunits of protein phosphatase 1 (PP1). PP1 is a serine/threonine specific protein phosphatase known to be involved in the regulation of a variety of cellular processes, such as cell division, glycogen metabolism, muscle contractility, protein synthesis, and HIV-1 viral transcription. Mouse studies suggest that PP1 functions as a suppressor of learning and memory. Two alternatively spliced transcript variants encoding distinct isoforms have been observed. [provided by RefSeq, Jul 2008] (NCBI Entrez Gene Database, 5500)
Link: http://www.koehn.embl.de/depod/showp.php?gene=PPP1CB
